GO term: atrial cardiac muscle tissue morphogenesis
Species: Sus scrofa
Database: Gene Ontology annotations
Description: The process in which the anatomical structure of cardiac atrium muscle is generated and organized.
Identifier: GO:0055009
Synonyms: atrial heart muscle morphogenesis; atrial myocardium morphogenesis; cardiac atrium muscle morphogenesis
Parent terms: is a cardiac muscle tissue morphogenesis; part of cardiac atrium morphogenesis; part of atrial cardiac muscle tissue development
Aspect: biological process
Evidence codes: IEA electronic annotation

Genes annotated directly (3):
- BMP10 (bone morphogenetic protein 10): involved in, IEA
- PROX1 (prospero homeobox 1): involved in, IEA
- ENG (endoglin): involved in, IEA
